Macrothrombocytopenia
Homo sapiens, Harmonizome dataset DisGeNET Gene-Disease Associations

Link: https://www.disgenet.org/browser/0/1/0/C2751260
Set type: disease
Association: gene-disease associations curated from genetic association studies
Measurement: genetic association by data aggregation from genome-wide association and other genetic association studies

Genes (33):
- ITGA2B (integrin subunit alpha 2b)
- FLNA (filamin A)
- MPIG6B (megakaryocyte and platelet inhibitory receptor G6b)
- GFI1B (growth factor independent 1B transcriptional repressor)
- CHRNE (cholinergic receptor nicotinic epsilon subunit)
- PRKACG (protein kinase cAMP-activated catalytic subunit gamma)
- SEPTIN5 (septin 5)
- GP9 (glycoprotein IX platelet)
- PDLIM5 (PDZ and LIM domain 5)
- WDR1 (WD repeat domain 1)
- ACTB (actin beta)
- IMMT (inner membrane mitochondrial protein)
- VWF (von Willebrand factor)
- ITGB3 (integrin subunit beta 3)
- GP1BA (glycoprotein Ib platelet subunit alpha)
- GP1BB (glycoprotein Ib platelet subunit beta)
- ACTN1 (actinin alpha 1)
- DIAPH1 (diaphanous related formin 1)
- TUBB1 (tubulin beta 1 class VI)
- PRB2 (proline rich protein BstNI subfamily 2)
- ABCG8 (ATP binding cassette subfamily G member 8)
- GATA1 (GATA binding protein 1)
- MYH9 (myosin heavy chain 9)
- TRPM7 (transient receptor potential cation channel subfamily M member 7)
- CDC42 (cell division cycle 42)
- NBEAL2 (neurobeachin like 2)
- FLI1 (Fli-1 proto-oncogene, ETS transcription factor)
- KRAS (KRas proto-oncogene, GTPase)
- MYH2 (myosin heavy chain 2)
- ABCG5 (ATP binding cassette subfamily G member 5)
- TPM4 (tropomyosin 4)
- PDK1 (pyruvate dehydrogenase kinase 1)
- SLC35A1 (solute carrier family 35 member A1)
